Organism: Homo sapiens
Source: Harmonizome dataset GO Biological Process Annotations 2015
Set type: biological process

Genes (33):
CHMP1B, CPAP, AURKA, PLK2, TMEM67, ROCK2, SPICE1, NEK2, PDCD6IP, PLK4, CCNF, CEP76, CHMP5, XPO1, TRIM37, RAB6C, CDK5RAP2, CHEK1, CHMP2B, CHMP2A, CHMP4C, BRCA1, KIF11, CHMP1A, NPM1,
CHMP4B, PKHD1, GEN1, VPS4B, XRCC3, CHORDC1, CEP131, NUBP1

Gene set: regulation of centrosome cycle
Any process that modulates the frequency, rate or extent of the centrosome cycle, the processes of centrosome duplication and separation. (Gene Ontology, GO_0046605)
Link: http://amigo.geneontology.org/amigo/term/GO:0046605
